non-replicative DNA transposition
Mus musculus, Gene Ontology annotations

Process by which a transposable element is excised from the donor site and integrated at the target site without replication of the element. Also referred to as cut-and-paste transposition.

Identifier: GO:0098038
Synonyms: cut-and-paste transposition; non-replicative transposition, DNA-mediated
Parent terms: is a DNA transposition
Aspect: biological process
Evidence codes: IBA biological aspect of ancestor; IEA electronic annotation; ISO sequence orthology; ISS sequence or structural similarity

Genes annotated directly (1):
- Pgbd5 (piggyBac transposable element derived 5): involved in, IEA; ISS; IBA; ISO
